# syntaxin binding (GO:0019905)

Organism: Caenorhabditis elegans
Source: WormEnrichr library Coexpression Predicted GO Molecular Function 2018
Set type: genes predicted for the term from their co-expression with genes already linked to it

Genes (200):
shk-1, pcdr-1, unc-73, flp-9, ckk-1, egl-3, pitp-1, glc-4, tba-5, eat-4, snt-1, unc-31, nhr-6, flp-22, gbb-1, egl-36, unc-58, npr-18, tpa-1, unc-10, mec-1, mod-1, twk-17, lgc-38, tag-180,
flp-18, exp-2, mgl-3, mgl-2, gbb-2, lgc-57, cest-19, cmk-1, pde-1, npr-3, flp-1, flp-7, unc-104, gar-3, cfi-1, ptl-1, unc-47, nac-3, arrd-17, syd-1, seb-3, ckr-2, abts-3, H10E21.5, trk-1,
unc-43, npr-28, gpa-14, tbc-16, cpna-4, trp-1, daf-37, klu-1, shl-1, npr-16, avr-14, F10E7.9, acr-19, gpa-2, jnk-1, ubc-17, snt-7, lgc-46, pkc-1, flp-11, slo-2, cccp-1, aat-5, dop-6, camt-1,
klu-2, dop-5, rab-37, ncx-4, unc-80, aex-6, dgk-1, che-7, klp-4, ptp-3, kvs-2, dlk-1, dop-2, ser-7, irk-1, lgc-10, amt-3, F43C9.2, glr-5, tbc-8, unc-13, kcc-2, ccb-1, sta-1, kcnl-3,
unc-7, npr-4, trp-2, egl-23, dat-1, npr-27, lgc-50, tax-6, gpa-7, sbt-1, twk-43, cka-2, lgc-37, dkf-2, odr-3, tmc-1, glb-6, glr-3, lgc-55, glr-1, sad-1, unc-103, pde-4, sulp-1, kin-2,
cal-4, cpna-5, unc-2, ubc-21, mec-2, snt-5, kcnl-4, egl-47, K03A1.4, egl-2, ser-4, tyra-3, amt-2, glc-3, gar-1, twk-7, mec-4, saeg-1, gpa-3, pef-1, acr-2, tyra-2, lgc-58, kvs-3, tom-1,
lgc-39, kcnl-1, cho-1, acc-4, ida-1, cat-1, snt-4, plc-1, dop-1, unc-77, lron-14, lgc-56, cdkl-1, unc-18, inx-1, npr-1, unc-25, kvs-1, unc-36, pdfr-1, odr-10, twk-29, aex-3, unc-14, unc-9,
hif-1, gpcp-1, clip-1, M03C11.1, F21D12.3, dop-3, gnrr-4, kcnl-2, scd-2, ser-3, twnk-1, shw-1, rab-3, egl-21, lgc-30, rgs-2, marc-5, dyn-1, gar-2, ser-2, snt-3, cha-1, lgc-41, C01C4.3, mapk-15
